Organism: Homo sapiens
Source: miEAA, NPInter mature

microRNAs (33):
- hsa-miR-103a-2-5p
- hsa-miR-1283
- hsa-miR-1323
- hsa-miR-145-3p
- hsa-miR-15b-5p
- hsa-miR-16-1-3p
- hsa-miR-195-3p
- hsa-miR-199a-5p
- hsa-miR-199b-5p
- hsa-miR-224-3p
- hsa-miR-3120-3p
- hsa-miR-3121-3p
- hsa-miR-3129-5p
- hsa-miR-3136-5p
- hsa-miR-324-3p
- hsa-miR-424-5p
- hsa-miR-4282
- hsa-miR-494-3p
- hsa-miR-497-3p
- hsa-miR-503-3p
- hsa-miR-5195-3p
- hsa-miR-541-3p
- hsa-miR-548a-3p
- hsa-miR-548e-3p
- hsa-miR-548f-3p
- hsa-miR-548o-3p
- hsa-miR-654-3p
- hsa-miR-758-3p
- hsa-miR-876-3p
- hsa-miR-888-3p
- hsa-miR-892b
- hsa-miR-92a-2-5p
- hsa-miR-943

microRNA set: TCTN1
